Organism: Sus scrofa
Source: Gene Ontology annotations
Aspect: biological process
Evidence codes: IBA biological aspect of ancestor

Genes annotated directly (1):
- TESPA1 (thymocyte expressed, positive selection associated 1): involved in, IBA

GO term: TCR signalosome assembly
The aggregation, arrangement and bonding together of a set of components to form a TCR signalosome.
Identifier: GO:0036399
Synonyms: LAT signalosome assembly; linker for activation of T cells signalosome assembly
Parent terms: is a protein-containing complex assembly
